GO term: flavin adenine dinucleotide binding
Species: Arabidopsis thaliana
Database: Gene Ontology annotations
Description: Binding to FAD, flavin-adenine dinucleotide, the coenzyme or the prosthetic group of various flavoprotein oxidoreductase enzymes, in either the oxidized form, FAD, or the reduced form, FADH2.
Identifier: GO:0050660
Synonyms: FAD or FADH2 binding; flavine-adenine dinucleotide binding
Parent terms: is a nucleotide binding; is a anion binding
Child terms with annotated genes: FAD binding (81)
Aspect: molecular function
Evidence codes: IBA biological aspect of ancestor; IDA direct assay; IEA electronic annotation; ISS sequence or structural similarity

Genes annotated directly (8):
- AT3G02280 (Flavodoxin family protein): enables, IBA; IEA
- AT4G32360 (Pyridine nucleotide-disulfide oxidoreductase family protein): enables, IDA PMID:13677469
- AT5G06580 (FAD-linked oxidases family protein): enables, IDA PMID:19586914; IEA; IBA
- ATR1 (P450 reductase 1): enables, IBA; IEA
- ATR2 (P450 reductase 2): enables, IBA; IEA
- Erv1 (Erv1/Alr family protein): enables, IDA PMID:14996837; IDA PMID:16893552; IBA
- HTH (Glucose-methanol-choline (GMC) oxidoreductase family protein): enables, IEA; ISS PMID:12904212
- PAO1 (polyamine oxidase 1): enables, IDA PMID:16778015; IEA

Genes annotated directly: enables, IEA (102):
AT1G26380, AT1G62600, FAO3, FMO, AT5G44410, DWF1, AT1G03990, AT5G07800, AT4G28570, FMO GS-OX1, AT1G12160, AT1G12130, AO1, AAO3, SQP1, AT1G63370, GLDH, AAO2, GulLO1, NOGC1, SQE3, GR, AT1G14185, FMO GS-OX5, AT4G20840,
CKX3, SQP2, AT1G62620, AT1G30740, SDH1-2, AT1G30700, AT1G30720, AT1G30710, AT1G73050, AT3G56060, FMO GS-OX2, XF1, AT5G61290, CKX1, IVD, AT1G26400, AT5G67220, AT1G14190, AT4G19380, AT5G24155, AT1G26420, AT1G12570, AT5G51950, GLT1, AT1G11770,
CKX4, MEE23, AT2G24580, AT1G34575, AT5G44440, AT4G38890, AT3G24200, GulLO3, XDH1, AT1G63390, AT4G20860, AT4G20820, AT1G63340, AT1G26410, SQE6, FMO GS-OX4, AO4, AT1G55930, ACX4, AT2G13440, FMO1, AT3G49640, AT5G44380, AT4G20800, XDH2,
GulLO2, AT1G30730, AT1G01980, IBR3, CKX5, AT3G13070, SQE2, D2HGDH, CKX2, AT5G45180, AT5G44400, AT2G34810, AT1G30760, AT4G20830, SDH1-1, AT1G26390, FMO GS-OX3, CKX6, AT5G44390, GulLO4, GulLO6, AT5G47970, GR1, AT5G51930, CKX7,
AT5G44360, GulLO5

Genes annotated directly: enables, IEA; IBA (17):
LPD1, YUC7, YUC11, YUC1, YUC9, YUC8, YUC6, YUC3, mtLPD2, YUC10, mtLPD1, ACX5, YUC5, YUC2, ETFALPHA, CSR1, ACX1

Genes annotated directly: enables, IBA (7):
ACX2, ACX3, ACX6, AT3G44190, AT4G16155, AT5G22140, YUC4

Further genes annotated to more specific terms (25):
- ABA1 (zeaxanthin epoxidase (ZEP) (ABA1))
- AT1G15140 (FAD/NAD(P)-binding oxidoreductase)
- AT1G74470 (Pyridine nucleotide-disulfide oxidoreductase family protein)
- AT3G06690 (putative acyl-coenzyme A oxidase)
- AT3G56840 (FAD-dependent oxidoreductase family protein)
- AT4G38540 (FAD/NAD(P)-binding oxidoreductase family protein)
- AT5G05320 (FAD/NAD(P)-binding oxidoreductase family protein)
- AT5G11330 (FAD/NAD(P)-binding oxidoreductase family protein)
- AT5G38710 (Methylenetetrahydrofolate reductase family protein)
- CRY1 (cryptochrome 1)
- CRY2 (cryptochrome 2)
- CRY3 (cryptochrome 3)
- CTF2A (FAD/NAD(P)-binding oxidoreductase family protein)
- CTF2B (FAD/NAD(P)-binding oxidoreductase family protein)
- EMB2421 (FAD/NAD(P)-binding oxidoreductase family protein)
- ERD5 (Methylenetetrahydrofolate reductase family protein)
- ERO1 (endoplasmic reticulum oxidoreductins 1)
- ERO2 (endoplasmic reticulum oxidoreductins 2)
- MO1 (monooxygenase 1)
- MTHFR1 (methylenetetrahydrofolate reductase 1)
- MTHFR2 (methylenetetrahydrofolate reductase 2)
- NIA1 (nitrate reductase 1)
- NIA2 (nitrate reductase 2)
- PHR2 (photolyase/blue-light receptor 2)
- UVR3 (DNA photolyase family protein)
